Organism: Homo sapiens
Source: Rat Genome Database disease ontology annotations
Evidence codes: IAGP association of genotype and phenotype

Genes annotated directly (1):
- CAMK2A (calcium/calmodulin dependent protein kinase II alpha): IAGP from ClinVar; IAGP from OMIM; IAGP from ClinVar PMID:25741868; 1 more

Disease: autosomal dominant intellectual developmental disorder 53
An autosomal dominant intellectual developmental disorder that has material basis in heterozygous mutation in the CAMK2A gene on chromosome 5q32.
Identifier: DOID:0080228
Synonyms: autosomal dominant mental retardation 53; INTELLECTUAL DISABILITY, AUTOSOMAL DOMINANT 53; MRD53
Parent terms: is a autosomal dominant intellectual developmental disorder
